Therapeutic Target Database, literature-reported target

Drugs by highest clinical status
Investigative: phloretin (inhibitor)

Function: Forms a water channel with a broad specificity. Also permeable glycerol and urea. Mediates passage of a wide variety of small, non-charged solutes including carbamides, polyols, purines, and pyrimidines.
Class: Major intrinsic protein
Synonyms: Small solute channel 1; SSC1; Aquaglyceroporin-9; AQP-9
Gene: AQP9
Target: Aquaporin-9 (AQP9)
